Set: Combined 500-chdir-NA-Homo sapiens
Species: Homo sapiens
Database: Enrichr library Enrichr Users Contributed Lists 2020
Set type: gene lists contributed by users
Resource: https://maayanlab.cloud/Enrichr

Genes (388):
AACS AASS ABCG2 ADGB ADI1 AK1 AKR1C1 AKR1C2 AKR1C3 AKR1C4 ALDH6A1 AMPD1 ANKRD60 ANXA3 ARHGAP36 ARID3A ARL14 ARMC6 ARRDC2 ARRDC3 ATL1 ATP1B4 B3GAT1 B3GNT8 BANP
BCL6 BLNK BNIP3 BPGM BPIFC BTG2 C1QB CADM2 CCRL2 CDC42EP3 CDH15 CDKN1C CEACAM19 CEBPB CEBPD CEP76 CHRAC1 CITED2 CKB CLCA3P CLCA4 CLVS2 CMSS1 CNN2 CNST
COL15A1 COL1A2 COL6A3 CPED1 CRIM1 CRTAM CSTL1 CTNNBIP1 CYP27A1 CYP2B6 DDB1 DDIAS DENND5A DLK1 DMRT2 DNAH8 DOCK10 DTHD1 DUSP19 DYNLL1 E2F8 ECHDC3 EFCAB7 EFNA3 EHHADH
EIF1AX EIF1AY EIF3C EIF3CL EIF4ENIF1 EOGT EPB41L3 ERRFI1 EXOC8 F2RL1 FABP7 FAM171A1 FAM184B FAM209A FAM209B FAM78A FANCE FBLN5 FBXO31 FEZ2 FGF20 FGL2 FILIP1 FKBP5 FMR1NB
FOXO1 FOXO3 FRZB FSD2 FXYD6 FXYD6P3 FZD6 FZD7 GABRA6 GADD45A GCOM1 GDNF GEN1 GJA1 GKN1 GLB1L3 GLUL GML GMNN GPA33 GPR171 GREM1 GREM2 GSDMC HCFC1R1
HDAC4 HMGB2 HNRNPA3 HNRNPH3 HOOK2 HOXB2 HPD HS6ST2 HSF2 HSPB1 HSPB6 HYAL1 IFNL1 IFNL2 IFNL3 IFNLR1 IGF1 IGFN1 IGLL1 IGLL5 IL6R IRS2 JUN KBTBD11 KCNA7
KCND2 KIF20A KIT KLF10 KLF15 KLF5 KLHL2 KLHL31 KLHL40 KRTAP2-1 KRTAP2-2 KRTAP2-3 KRTAP2-4 KRTAP9-2 KRTAP9-3 KRTAP9-4 KRTAP9-6 KRTAP9-7 KRTAP9-8 KRTAP9-9 LAMP3 LDHA LDHD LGR5 LGSN
LIPC LMO1 LMOD1 LRP1B LRRD1 LSR LYSMD2 MAP3K7CL MCC MCL1 MCM7 MDFI METTL21EP MFAP2 MGAT4C MLEC MLYCD MORC1 MRGPRX2 MRGPRX3 MSLN MT1X MT2A MYF6 MYLK4
MYOC MYOZ2 MYRFL MYZAP N4BP2 NAT8 NCKAP5 NDN NDUFAF1 NEAT1 NEDD1 NEIL3 NELFA NEXN NFIL3 NFKBIA NID2 NMI NMRK2 NNMT NPY6RP NQO2 NRTN NUF2 OR10C1
OR10J1 OR2L13 OR8D1 OSBPL6 OSER1 OTUD1 OTUD6B OXCT1 P2RX3 PAPSS1 PCDH9 PDE11A PDGFA PDGFRB PDK4 PDLIM3 PDP1 PEBP1 PFKFB3 PHYHD1 PIK3C2B PITPNM1 PLA2G7 PLAT PLEKHA1
PLOD2 PMEPA1 PODXL2 POLR2M POMC PPDPF PRDX6 PRL PRNP PROCR PROSER1 PRPF3 PRPF6 PRRX1 PRSS23 PRSS53 PSD2 PSMA8 PSTPIP2 PTBP2 PTGR2 PTTG1 PTTG2 PTTG3P PYROXD1
RAB10 RAB23 RASGRF2 RASSF3 RBFOX1 RBM11 RBM20 RFX7 RGS9BP RICTOR RNF217 RORA RPPH1 RPS26 RPS26P11 RPS27L RPS4X RRAD RXRG SBK1 SBSN SCN4B SCUBE2 SEMG1 SEMG2
SERPINA5 SERPINE2 SESN1 SGK1 SHISA4 SHISA9 SKAP2 SLC12A8 SLC14A1 SLC16A7 SLC18B1 SLC19A2 SLC22A15 SLC25A33 SLC25A47 SLC27A6 SLC38A2 SLC38A4 SLC7A13 SLITRK4 SMAD9 SOCS2 SPARC SPATA31A1 SPATA31A3
SPATA31A5 SPATA31A6 SPATA31A7 SPATA31C1 SPATA31C2 SPATA31E1 SPDYE4 SPESP1 SPI1 SPRR1B SPSB1 ST8SIA5 STRADB SUSD1 SYNPO2 TAF1 TAF1D TAF1L TBC1D1 TCEAL7 TDRD1 TFRC THEM5 THSD7B THUMPD1
TMCO6 TMEM9 TNFAIP2 TOMM40L TP53INP2 TPPP3 TRIM63 TRMT5 TSC22D3 TSEN34 TSPAN8 TSTD1 TTC21B TUBA3C TUBA3D TXNIP TYRP1 UBP1 UBXN7 UCHL3 UCP3 UNC13C USO1 USP54 VEGFB
VRK1 ZBTB16 ZDBF2 ZFP36 ZFP69 ZNF136 ZNF280D ZNF486 ZNF506 ZNF513 ZNF679 ZNF722 ZNF735
